Organism: Mus musculus
Source: Gene Ontology annotations
Aspect: biological process
Evidence codes: IEA electronic annotation; IMP mutant phenotype; ISO sequence orthology

Genes annotated directly (4):
- Trp53inp1 (transformation related protein 53 inducible nuclear protein 1): involved in, IMP (part of response to transforming growth factor beta) PMID:26589288
- Pdcd4 (programmed cell death 4): involved in, IEA; ISO
- Tsku (tsukushi, small leucine rich proteoglycan): involved in, IMP PMID:25159578
- Rb1 (RB transcriptional corepressor 1): involved in, IMP (occurs in aortic valve leaflet; part of aortic valve morphogenesis) PMID:29304157

GO term: negative regulation of myofibroblast differentiation
Any process that stops, prevents or reduces the frequency, rate or extent of myofibroblast differentiation.
Identifier: GO:1904761
Synonyms: down regulation of myofibroblast cell differentiation; down regulation of myofibroblast differentiation; down-regulation of myofibroblast cell differentiation; down-regulation of myofibroblast differentiation; downregulation of myofibroblast cell differentiation; downregulation of myofibroblast differentiation
Parent terms: is a negative regulation of cell differentiation; is a regulation of myofibroblast differentiation
Regulates: negatively regulates myofibroblast differentiation
